# chronic tic disorder

Organism: Homo sapiens
Source: Harmonizome dataset DISEASES Text-mining Gene-Disease Association Evidence Scores
Set type: disease
Association: gene-disease associations from automated text-mining of biomedical literature
Measurement: association by text-mining

A tic disorder that is characterized by single or multiple motor or phonic tics, but not both, which are present for more than a year. (Human Disease Ontology, DOID_10600)

Genes (9):
AKAP17A, DRD4, DNAJC13, OFCC1, F12, PKLR, DRD2, PKM, ENO2
